Set: fast, calcium ion-dependent exocytosis of neurotransmitter
Species: Homo sapiens
Database: Harmonizome dataset GO Biological Process Annotations
Description: The fast, initial phase of calcium ion-induced neurotransmitter release, via exocytosis, into the synaptic cleft. This depends on low affinity calcium sensors and typically begins a fraction of a millisecond after Ca2+ influx, and decays rapidly (1-10ms) with a decay constant of around 5-10ms. The underlying molecular mechanisms of this process are distinct from those of the later, slow phase of release. (Gene Ontology, GO_0098746)
Link: http://amigo.geneontology.org/amigo/term/GO:0098746
Set type: biological process
Association: gene-biological process associations from curated gene annotations
Measurement: association by literature curation

Genes (1):
SYT1
